Organism: Homo sapiens
Source: Comparative Toxicogenomics Database

Marker or mechanism genes (226):
- CTNNB1: PMID 27738331, 29106415, 34019859
- KCNJ12: PMID 34755307
- LINC00115 (long independently transcribed non-coding RNA 115): PMID 34643030
- ESR1: PMID 20104649
- MSLN: PMID 35396937
- CHEK2 (checkpoint kinase 2): PMID 21364753
- TRAP1: PMID 21364753
- E2F7: PMID 29754146
- G3BP1: PMID 27106762
- MIR200B: PMID 19839049
- C19orf33: PMID 35142956
- POLR3K: PMID 21364753
- URM1: PMID 21364753
- ESRRA: PMID 34524571
- RCHY1: PMID 28191284
- HIF1A: PMID 30381462
- FGD5: PMID 34427968
- PTPRF: PMID 21364753
- RRM1: PMID 21496433
- MIF: PMID 34797429
- HOXD11: PMID 33614284
- TNF: PMID 34626302
- HDAC6: PMID 34524571
- AMOTL1: PMID 34480788
- CCT7: PMID 21364753
- ZMIZ1-AS1: PMID 34508303
- ING1: PMID 21364753
- ABCC1: PMID 25078270
- IL1RAP: PMID 27738319
- BMI1: PMID 24571310
- EGF: PMID 21794976
- RAC2: PMID 35331739
- GJA1: PMID 29180066
- TNFSF8: PMID 11552987
- CPSF1: PMID 21364753
- RIGI: PMID 20170495
- PIN1: PMID 32621833
- PA2G4: PMID 21364753
- NOP56: PMID 21364753
- ABCF1: PMID 22294766
- RHPN1-AS1: PMID 36125241
- PRKAB1: PMID 21364753
- CTSC: PMID 21364753
- TOP2A: PMID 22204715, 30132517
- MIR186: PMID 34291859
- MIR21: PMID 27816459
- ARFGAP2 (ARF GTPase activating protein 2): PMID 21364753
- ABCB4: PMID 22294766
- MIR29C: PMID 30026881
- MIR145: PMID 30026881
- ERBB2: PMID 10897039, 21638049, 21750559
- APEX1: PMID 21364753
- COL7A1: PMID 30381462
- PSMD14 (proteasome 26S subunit, non-ATPase 14): PMID 30871063
- LAMC2: PMID 30381462
- PRDX4 (peroxiredoxin 4): PMID 16081686
- SUCLG1: PMID 21364753
- M6PR: PMID 21364753
- EGFR: PMID 20859196
- BIRC2: PMID 34626302
- FAM168A: PMID 21364753
- SNX27: PMID 36029209
- FOXP4-AS1: PMID 34545456
- IDH3B (isocitrate dehydrogenase (NAD(+)) 3 non-catalytic subunit beta): PMID 21364753
- ABCC11: PMID 22294766
- CCNE1: PMID 19385967
- ATF2: PMID 23591579
- SP1: PMID 35072892
- STAT1: PMID 22488367
- MRPL13: PMID 21364753
- CAT: PMID 10673208, 11283936, 16081686
- YEATS2: PMID 34686948
- RPS26: PMID 21364753
- CTSB (cathepsin B): PMID 22287159
- NFE2L2: PMID 32621833
- CSTA: PMID 20461718, 22287159
- RNF168: PMID 34873829
- YAP1: PMID 30703373
- SACK1A: PMID 34931434
- EPAS1: PMID 26735578
- SOD3: PMID 16081686
- CLN3 (CLN3 lysosomal/endosomal transmembrane protein, battenin): PMID 21364753
- MMP9: PMID 34626302
- MYB: PMID 34626302
- CD74: PMID 34797429
- PSMA3-AS1: PMID 34520102
- RPS21: PMID 21364753
- CYP2A6 (cytochrome P450 family 2 subfamily A member 6): PMID 21364592
- RELA (RELA proto-oncogene, NF-kB subunit): PMID 34626302, 34973135
- LINC00852: PMID 35088190
- WDR46: PMID 21364753
- TOP1: PMID 30132517
- RPL18: PMID 21364753
- PRPF19: PMID 21364753
- TMEM63A: PMID 21364753
- TP53: PMID 30381462
- LOXL3: PMID 35841383
- ABCA7: PMID 22294766
- NAXD: PMID 21364753
- LINC01089: PMID 34561789
- ABCD4: PMID 22294766
- HDAC3: PMID 34973135
- MIR33B: PMID 30026881
- BGN: PMID 35234341
- APOE: PMID 24473795
- PHB1: PMID 21364753
- SREBF2: PMID 21364753
- MIR99A: PMID 30026881
- MIR100: PMID 30026881
- CEBPB: PMID 34973135
- NBAS (NBAS subunit of NRZ tethering complex): PMID 21364753
- PUS1: PMID 21364753
- CCR5: PMID 35072892
- MIR196A2: PMID 27816459
- CTSLP8: PMID 34510316
- EXOSC5: PMID 21364753
- MIR200C: PMID 19839049
- ABCB1: PMID 20627363
- EPHA2: PMID 21479221
- FAS: PMID 11594583
- MIR4324: PMID 30026881
- PREP: PMID 21364753
- NCAPG: PMID 34480403
- TIAL1: PMID 27106762
- KEAP1: PMID 20124447
- MRPS18B: PMID 21364753
- NDUFS1: PMID 21364753
- TAF15: PMID 21364753
- ERBB3: PMID 21638049
- E2F8: PMID 29754146
- BIRC3: PMID 34626302
- RAP1GAP: PMID 22614916
- MMP2: PMID 22321834
- IL1A: PMID 27738319
- MIR346 (microRNA 346): PMID 27777383
- ARG2 (arginase 2): PMID 23424623
- SOD2: PMID 10673208, 11283936, 16081686, 18930813, 20618948
- RXRB: PMID 21364753
- KLK3: PMID 12644816
- MYC: PMID 22321834, 28191284, 34510316, 34626302
- BCL2: PMID 16081686, 21750559
- DDB1 (damage specific DNA binding protein 1): PMID 21364753
- ALDH7A1 (aldehyde dehydrogenase 7 family member A1): PMID 21364753
- YY1: PMID 21792014
- TXNIP: PMID 16081686
- RAB27A: PMID 34291859
- MIR34B: PMID 30026881
- HIKESHI: PMID 21364753
- NDUFA2: PMID 21364753
- CDC25B: PMID 39180863
- RPL15: PMID 21364753
- FLT1: PMID 23146280
- ZEB1: PMID 19839049
- MALAT1 (metastasis associated lung adenocarcinoma transcript 1): PMID 26735578
- FGF2 (fibroblast growth factor 2): PMID 12644816
- SIK2: PMID 34491613
- AMFR: PMID 9241080
- RANBP10 (RAN binding protein 10): PMID 21364753
- E2F4: PMID 29754146
- ZNF593: PMID 21364753
- DPAGT1: PMID 21364753
- PTOV1: PMID 21364753
- RAD23A: PMID 21364753
- RPS19: PMID 21364753
- COPS7A (COP9 signalosome subunit 7A): PMID 21364753
- HRAS: PMID 12082015, 32621833
- TERT: PMID 21252717
- PRDX3: PMID 16081686
- SYMPK: PMID 21364753
- PLPP1: PMID 21364753
- CCND1: PMID 29103775
- ABCC6: PMID 22294766
- EDNRA: PMID 25194819
- HNRNPL: PMID 21364753
- NDUFV1: PMID 21364753
- RRP9: PMID 21364753
- PTPA: PMID 21364753
- KDM1A: PMID 22493729
- LAT2: PMID 32587277
- PDHA1: PMID 21364753
- BOP1: PMID 21364753
- CDKL2 (cyclin dependent kinase like 2): PMID 25333262
- HOXD10 (homeobox D10): PMID 34737577
- ATP7B: PMID 12216079, 12509969, 19296535
- CD44: PMID 34626302
- MIR206: PMID 27538595
- GSTP1: PMID 21364753
- VEGFB: PMID 23146280
- IL1B: PMID 34626302
- PPP2R1A: PMID 21364753
- HCP5 (HLA complex P5): PMID 34331612
- SERBP1: PMID 21364753
- RPL13: PMID 21364753
- E2F5: PMID 29754146
- XPC: PMID 27777383
- KRAS: PMID 30654191
- VCP: PMID 29693262
- PIK3CA (phosphatidylinositol-4,5-bisphosphate 3-kinase catalytic subunit alpha): PMID 29106415
- RASAL2: PMID 34826200
- ACAD8: PMID 21364753
- CDH2 (cadherin 2): PMID 23876460
- SOD1: PMID 29434186
- SNRPB: PMID 21364753
- UBXN1: PMID 21364753
- CRYBG1 (crystallin beta-gamma domain containing 1): PMID 22402438
- ABCA13: PMID 22294766
- RPS15: PMID 21364753
- FKBP2: PMID 21364753
- MRPS11: PMID 21364753
- E2F2: PMID 29754146
- EHD1: PMID 35616188
- CGA: PMID 10566621
- PTEN: PMID 20729295
- ZEB2: PMID 19839049
- CLCN3: PMID 21364753
- CD274: PMID 27692344
- RPS6 (ribosomal protein S6): PMID 21364753
- MIR424: PMID 27538595
- SEM1: PMID 30871063
- ABCF2 (ATP binding cassette subfamily F member 2): PMID 22294766
- ABT1: PMID 21364753
- RAB27B: PMID 34291859
- CNPY2: PMID 21364753
- SNX5: PMID 21364753
- MKI67: PMID 29179997
- CDH1: PMID 19839049

Therapeutic target genes (6):
- SOD2 (superoxide dismutase 2): PMID 10673208, 11283936, 16081686, 18930813, 20618948
- CAT (catalase): PMID 10673208, 11283936, 16081686
- GRHL2-DT (GRHL2 divergent transcript): PMID 33607219
- MIR885 (microRNA 885): PMID 27738331
- NT5E (5'-nucleotidase ecto): PMID 34773529
- FAT1 (FAT atypical cadherin 1): PMID 34390292

Disease: Disease Progression
Identifier: MESH:D018450
